# NAD+ biosynthetic process via the salvage pathway

Organism: Dictyostelium discoideum
Source: Gene Ontology annotations
Aspect: biological process
Evidence codes: IBA biological aspect of ancestor

The chemical reactions and pathways resulting in the formation of nicotinamide-adenine dinucleotide (NAD+) from vitamin B3 derivatives (including nicotinic acid (NA) and nicotinamide (NAM)), beta-nicotinamide D-ribonucleotide (NMN), nicotinamide riboside (NR) or nicotinate riboside (NAR), without de novo synthesis.

Genes annotated directly (2):
- DDB_G0288757 (nicotinamide-nucleotide adenylyltransferase): involved in, IBA
- naprt (nicotinate phosphoribosyltransferase-like protein): involved in, IBA

Identifier: GO:0034355
Synonyms: NAD biosynthetic process via the salvage pathway; NAD salvage; NAD salvage pathway
Parent terms: is a NAD+ biosynthetic process; is a pyridine nucleotide salvage; is a purine nucleotide salvage
